GO Biological Process GeneRIF
Organism: Drosophila melanogaster
Source: FlyEnrichr
Each entry lists genes linked to the term through PubMed papers that mention both.

Ilp8, Eip75B, Lgr3, sra, Nos (nitric oxide biosynthetic process (GO:0006809))
ds, Wnt4, mwh, nmo, cmb (non-canonical Wnt signaling pathway (GO:0035567))
eIF4A, lok, cuff, btz, Slbp, Spt6, nompA (nuclear RNA surveillance (GO:0071027))
eIF4A, lok, btz, Slbp, Spt6, nompA (nuclear mRNA surveillance (GO:0071028))
Moe, mio, Cdk1, Nup44A, Nup98-96, Rae1 (nuclear pore distribution (GO:0031081))
Gadd45, Rrp6, Dis3, nompA, Spl (nuclear-transcribed mRNA catabolic process, nonsense-mediated decay (GO:0000184))
baz, Magi, cN-IIIB, Dhc64C, dnk, par-6, crb (nucleoside phosphate metabolic process (GO:0006753))
Nurf-38, Caf1-55, E(bx), fbl, dnk (nucleoside triphosphate biosynthetic process (GO:0009142))
Nurf-38, Caf1-55, E(bx), fbl, dnk (nucleoside triphosphate catabolic process (GO:0009143))
Hira, Chd1, YL-1, asf1, Acf, nej, brm, His2Av (nucleosome disassembly (GO:0006337))
Hira, t, His1:CG31617, asf1, His2Av, nej (nucleosome mobilization (GO:0042766))
Chd1, cid, brm, NSD, Gclc (nucleosome organization (GO:0034728))
Chd1, Su(var)205, brm, His2Av, NSD (nucleosome positioning (GO:0016584))
CG11700, Gadd45, Fancl, mu2 (nucleotide-excision repair, DNA damage recognition (GO:0000715))
N, Efr, senju, Papst2, Tl, nac (nucleotide-sugar metabolic process (GO:0009225))
dpp, Egfr, 43510, DNaseII, Bruce (nurse cell apoptotic process (GO:0045476))
Ilp6, Tbh, TyrRII, TyrR, Octalpha2R (octopamine biosynthetic process (GO:0006589))
Ilp6, Tbh, TyrRII, TyrR, Octalpha2R (octopamine catabolic process (GO:0046334))
Acp26Aa, 5-HT1A, twz, TfAP-2, Octbeta2R, TyrR, Oamb (octopamine signaling pathway (GO:0071927))
Dro, Itpr, Treh, Ir60b, Tps1 (oligosaccharide biosynthetic process (GO:0009312))
Dro, Itpr, Treh, Ir60b, Tps1 (oligosaccharide metabolic process (GO:0009311))
mir-980, aub, Mlh1, Rbfox1, eyg, osk, Arp1 (oocyte development (GO:0048599))
baf, bru1, SRPK, krimp, osk, orb, Doa, ball (oocyte karyosome formation (GO:0030717))
sgg, piwi, Nbr, shg, kay, Cdc6, foxo, DCTN2-p50 (oocyte maturation (GO:0001556))
sgg, grk, piwi, kay, Ddx1, Pak3 (oocyte morphogenesis (GO:0048601))
mir-124, Appl, Delta, trbl, for (operant conditioning (GO:0035106))
en, AGO1, POSH, hpo, yki, Dll, Scr, larp (organ growth (GO:0035265))
CycB, Sxl, 3772313, hh, Oda (ornithine metabolic process (GO:0006591))
mio, 34884, vls, Nup44A, tud, Smn, osk (ovarian nurse cell to oocyte transport (GO:0007300))
peb, NetA, NetB, Acp26Aa, Mlh1, Mmp2, Octbeta2R, foxo (ovulation (GO:0030728))
Trl, Ntf-2r, Prosalpha4T1, pk, shi (pattern orientation (GO:0007633))
Npc2a, Toll-7, PGRP-SD, GNBP3, PGRP-LC, modSP, Spn42Dd, Tl (pattern recognition receptor signaling pathway (GO:0002221))
N, Sik3, Gr61a, oxt, Delta, beta4GalT7, Ser (pentose catabolic process (GO:0019323))
192347, chic, yki, Akh, hh (peptide catabolic process (GO:0043171))
dpp, Ance, Acp62F, Akh, ImpL2, AstC-R2, AstC-R1, Actbeta (peptide hormone processing (GO:0016486))
192347, chic, yki, Akh, hh (peptide metabolic process (GO:0006518))
PGRP-LE, PGRP-LF, Tak1, Rel, PGRP-LB, imd, PGRP-LC (peptidoglycan catabolic process (GO:0009253))
PGRP-LE, PGRP-LF, Tak1, Rel, PGRP-LB, imd, PGRP-LC (peptidoglycan metabolic process (GO:0000270))
SCAR, Abi, cas, Abl, repo (peripheral nervous system neuron axonogenesis (GO:0048936))
Acn, Cdk5, Adgf-A, foxo, Fer2 (phagocytosis (GO:0006909))
